Organism: Xenopus tropicalis
Source: Alliance of Genome Resources disease annotations
Evidence codes: IEA electronic annotation

Associated genes (1):
- ufsp2 (UFM1-specific peptidase 2): implicated via orthology, IEA based on UFSP2 (Hsa)

Disease: developmental and epileptic encephalopathy 106
A developmental and epileptic encephalopathy characterized by onset of various types of frequent seizures within the first year of life and profound global developmental delay with limited ability to move and absent speech that has material basis in homozygous mutation in the UFSP2 gene on chromosome 4q35.
Identifier: DOID:0070392
Synonyms: DEE106; early infantile epileptic encephalopathy 106
Parent terms: is a autosomal recessive disease; is a developmental and epileptic encephalopathy
